Organism: Mus musculus
Source: Enrichr library ESCAPE
Set type: gene sets from embryonic stem cell studies: binding targets, perturbation responses, interactions and screen hits
Resource: http://www.maayanlab.net/ESCAPE/

Genes (1479):
1700013G24Rik, 1810009A15Rik, 1810024B03Rik, 2210016L21Rik, 2210418O10Rik, 2410002F23Rik, 2410137M14Rik, 2510039O18Rik, 3110009E18Rik, 40246, 40423, 4631402N15RIK, 4632404H12Rik, 4921524J17Rik, 4930412M03Rik, 4932430I15Rik, 5730455P16Rik, 6030445D17Rik, 6430706D22Rik, 6820408C15Rik, 9530068E07Rik, A430033K04Rik, A530095I07Rik, A630023P12Rik, A730008H23Rik,
A730036I17Rik, AA388235, AA881470, Aars1, Aasdhppt, AB112350, Abce1, Abcg2, Abhd14a, Abhd17c, Acadm, Acads, Acadsb, Acd, Ackr4, Aco2, Acp6, Actg1, Actr6, Acyp2, Adamts4, Adar, Adgra2, Adhfe1, Ado,
Adprh, Adrb2, Adsl, Afg1l, Afmid, Agpat1, Ahctf1, Ahcyl2, Ahi1, AI314976, AI597468, AI597479, AI662250, AI987662, Aimp2, Ajm1, Akap19, Akap3, Akap8, Akap8l, Akr1b1, Akt1s1, Aldh2, Aldh3a2, Alg3,
Alg8, Alg9, Alkbh3, Alkbh8, Amdhd2, Amfr, Ammecr1l, Anapc10, Angel2, Ankmy2, Ankrd13c, Ankrd16, Ankrd37, Ankrd39, Ankrd52, Anp32a, Anp32b, Aox1, Ap2b1, Ap2m1, Ap3d1, Ap4m1, Apc, Hap1, Apip,
Apoa2, Apobec1, Apobec3, Apoc1, Apol9b, Aqp3, Aqp9, Arf2, Arf6, Arhgap12, Arhgef7, Arih2, Arl2, Arl6, Arl5c, Armc5, Armc6, Armc8, Armcx2, Arxes1, Arxes2, Ash2l, Ass1, Atat1, Atf3,
Atf4, Atg4d, Atg7, Atp1b1, Atp2c1, Atp5f1b, Atp5if1, Atp5mc1, Atp5me, Atp5mg, Atp6v0b, Atp6v0c, Atp8a1, Atp9a, Atpaf1, Atraid, Atxn7, Aurka, AV312086, Avpi1, Avpr1b, AW413431, AW554918, B330016D10Rik, B3galt4,
B3galt6, B3gnt2, B4galnt1, B4galt2, B4galt3, B9d1, Babam2, Baiap2, Banp, Basp1, Bax, BC002059, BC013712, BC024561, BC024814, BC031781, BC035295, BC048355, BC049715, BC049762, BC050210, BC051142, BC055324, BC107364, Bcam,
Bcar1, Bcas2, Bcat2, Bccip, Bckdha, Bcl2a1d, Bivm, Blzf1, Bmerb1, Bok, Bpgm, Brd2, Brd8, Brsk1, Bscl2, Btn2a2, Bzw2, C230096C10RIK, C2cd2l, C2cd5, Ca5a, Cad, Cadps2, Calb2, Calcoco2,
Camk2n1, Caml, Capn2, Catip, Catsperg1, Catsperg2, Cbx3, Cbx5, Ccar1, Ccdc116, Ccdc12, Ccdc124, Ccdc125, Ccdc77, Ccdc97, Cchcr1, Ccnl1, Ccnq, Ccnt2, Cct6a, Cct6b, Cd1d1, Cd2bp2, Cd37, Cd3e,
Cd68, Cd80, Cdc14b, Cdc23, Cdc45, Cdk4, Cdk5rap2, Cdkl3, Cds2, Cebpz, Cenpl, Cenpp, Cep15, Cep20, Cep95, Cetn3, Cfap68, Cgas, Chchd1, Chrne, Chtop, Cilk1, Cimip3, Cirbp, Ckb,
Clk1, Clk2, Clk4, Clpb, Clta, Cmtm1, Ccr4, Cnot6, Cntd1, Coa3, Coa4, Coa7, Cog4, Cog8, Col1a2, Col4a2, Commd4, Commd9, Copa, Cops2, Cops3, Cops5, Cops6, Coq6, Coro2b, Coro7,
Cox20, Cpeb4, Cpsf4l, Cr1l, Cradd, Crat, Creg1, Creg2, Cripto, Crkl, Crls1, Crppa, Cryl1, Csnk1a1, Cstf1, Cstf3, Ctbp2, Ctc1, Cuedc2, Cul7, Cux1, Cwf19l2, Cyb561a3, Cyb561d2, Cyb5rl,
Cyp27b1, Cyp4f13, D830013H23Rik, D830050J10Rik, Dact2, Dag1, Dalrd3, Dars2, Daxx, Dbi, Dbr1, Dbt, Dcaf10, Dctn6, Dcun1d5, Ddr2, Ddx17, Ddx19b, Ddx25, Ddx3y, Ddx5, Ddx54, Deaf1, Dedd, Deptor,
Desi2, Dgka, Dhdh, Dhps, Dhx15, Dhx35, Dido1, Dkk3, Dleu7, Dlgap5, Dll1, Dnai7, Dnaja3, Dnajb5, Dnajc1, Dnajc15, Dnajc22, Dnajc5, Dnajc7, Dnajc8, Dock4, Dohh, Dolk, Donson, Dpagt1,
Dph3, Dpm1, Drc8, Dsn1, Dtd2, Dtl, Dtx3l, Dus3l, Dusp12, Dusp3, Dync2h1, Dync2i2, E2f3, E2f4, Eapp, Ece2, Ecel1, Ech1, Eef1a1, Eef1b2, Efhd2, Efs, Eid1, Eif1a, Eif2b4,
Eif2d, Eif2s3y, Eif3a, Eif3b, Eif4a1, Eif4a2, Eif4g2, Eif5, Eipr1, Elavl2, Elk4, Emc10, Emg1, Emilin1, Emp2, Enah, Enkd1, Eno1, Ensa, Entpd6, Epas1, Epc1, Epha4, Ephx3, Eral1,
Ercc1, Erh, Ermardl2, Etfrf1, Ets1, Etv1, Etv4, Etv5, Evc, Evc2, Evx1, Ewsr1, Exoc3l, Exosc1, Exosc2, Exosc3, Exosc5, Eya1, Faap24, Fads2, Fahd1, Fam117a, Fam161a, Fam161b, Fam162a,
Fam174c, Fam219b, Fam246a, Fam53c, Fancl, Farsa, Fastkd2, Fbh1, Fbxl19, Fbxl22, Fbxl9, Fbxo16, Fbxo2, Fbxo36, Fbxo38, Fbxo44, Fbxo6, Fbxo9, Fdxacb1, Fem1a, Fem1al, Fem1c, Fgb, Fh1, Fhl4,
Fmc1, Fnbp4, Folr1, Foxe1, Fpgs, Frs2, Frs3, Fsaf1, Ftl1, Ftsj3, Rufy3, Fyco1, Fzd7, Fzr1, G2e3, G3bp2, Gaa, Gabpb2, Gad1, Gad2, Galk2, Gart, Gatd3a, Gbf1, Gcnt2, Gdf3,
Gemin6, Get3, Gga2, Gga3, Ggt5, Gid8, Glb1, Glis3, Glod4, Glyr1, Gm5113, Gna11, Gna13, Gnai3, Gnas, Gnb1l, Gng3, Gnl3l, Gnpat, Gpa33, Gpatch4, Gpbp1l1, Gpd1l, Gpr152, Gpr176,
Gpr180, Gps1, Gria2, Grik5, Grpel1, Grsf1, Grwd1, Gsg1, Gsta4, Gsto2, Gstt2, Gtf2f1, Gtf2f2, Gtf3c2, Gtf3c6, Gtpbp10, H1f1, H1f2, H1f3, H2ac1, H2ac10, H2ac18, H2ac19, H2ac25, H2ac7,
H2ac8, H2aj, H2bc1, H2bc13, H2bc14, H2bc15, H2bc27, H2bc3, H2bc8, H2bc9, H3c1, H3c10, H3c14, H3c15, H3c4, H3c6, H3c7, H3c8, H4c1, H4c11, H4c12, H4c16, H4c6, H4c8, Hadha,
Hadhb, Hagh, Hcfc1, Hcn3, Hdgf, Hdhd2, Hdlbp, Helb, Hemk2, Hes1, Hes5, Hexim1, Hexim2, Hibch, Hic2, Hif1an, Hint2, Hint3, Hipk1, Hira, Hmbox1, Hmga2, Hmgb2, Hmmr, Hnrnpa1,
Hnrnpa2b1, Hnrnpa3, Hnrnph1, Hnrnpm, Hnrnpu, Hoxa1, Hoxa2, Hoxa7, Hoxb5, Hoxb6, Hoxd11, Hoxd12, Hoxd13, Hoxd4, Hoxd8, Hrh3, HSP110, Hspa4, Hspa9, Hspb1, Hspbp1, Htr5b, Hyal1, Hyal2, Hypk,
Idua, Ifi47, Ifit2, Ifitm2, Ifitm5, Ifitm7, Ifngr2, Ift80, Igflr1, Igsf8, Ik, Ikzf5, Il17b, Il1rl2, Il25, Imp4, Ina, Inava, Ing4, Inhca, Insig1, Ints3, Ints5, Ints7, Ints9,
Ip6k1, Ipo9, Ippk, Iqce, Iqcg, Iscu, Ist1, Itfg1, Itm2b, Ivd, Jakmip1, Jam2, Jmjd8, Kars1, Kbtbd3, Kcna5, Kcnd2, Kcnj14, Kctd11, Kctd3, Kdm3a, Kdm6a, Kif11, Kif17, Kif1b,
Kif20a, Kif21b, Kif26b, Kif5b, Kirrel3, Klc4, Klf16, Klf9, Klk10, Kmo, Kpna6, Krt42, Krt86, L3mbtl2, Lactb2, Lamtor2, Lars2, Lcn2, Ldhd, Lemd2, Lenep, Lin37, Lman2, Lmln, Lmntd2,
LOC380994, LOC432637, LOC432982, LOC433801, LOC435970, LOC554327, LOC574418, LOC622404, Lpxn, Lrrc2, Lrrc27, Lrrc41, Lrrn2, Lrrn4cl, Lrsam1, Lsm14a, Ltap1, Luc7l, Luc7l2, Lurap1l, Ly6g6d, Ly6g6e, Lyrm2, Macroh2a2, Man1a2,
Maoa, Map3k14, Gck, Mapk15, Mark2, Mastl, Matcap1, Matr3, Mc1r, Mcl1, Mcm4, Mcm5, Mcm7, Mcmbp, Mdh1b, Med19, Med22, Med24, Med25, Med27, Mepce, Mesd, Metap2, Mettl1, Mettl17,
Mettl18, Mex3c, Mfng, Mfsd8, MGC117846, Micos13, Mif4gd, Mims1, Mix23, Mkks, Mkln1, Mkrn1, Mlc1, Mlf2, Mllt6, Mmp25, Mms19, Moap1, Mog, Morf4l1, Mov10l1, Mpdu1, Mphosph8, Mpzl1, Mrm3,
Mrpl1, Mrpl15, Mrpl17, Mrpl2, Mrpl24, Mrpl33, Mrpl37, Mrpl40, Mrpl43, Mrpl46, Mrpl47, Mrpl48, Mrpl50, Mrpl51, Mrps11, Mrps18a, Mrps18b, Mrps21, Mrps27, Mrps30, Mrps35, Mrps7, Mrps9, Mrto4, Ms4a13,
Msc, Msh6, Msx2, Mtdh, Mtf2, Mtfr1, Mtfr1l, Mtmr2, Mto1, Mtpap, Mtrf1, Mtss1, Mvp, Mybph, Mydgf, Myg1, Myo1g, Myoz1, Mzt2, Naa15, Naa16, Naglu, Nampt, Nap1l2, Nars1,
Nat10, Nat14, NAT5, Naxe, Ncapd2, Ncor1, Ncstn, Ndc1, Nde1, Ndrg3, Ndufa13, Ndufa2, Ndufa3, Ndufa6, Ndufa9, Ndufaf3, Ndufaf7, Ndufb5, Ndufb8, Ndufc1, Ndufs1, Ndufs2, Ndufs7, Ndufs8, Nedd4l,
Neil2, Nek2, Nek8, Nelfa, Nelfcd, Nenf, Net1, Neurl1a, Neurod2, Neurog2, Nfe2l2, Nfya, Nfyc, Nid2, Nip7, Nit1, Nkiras1, Nkiras2, Nkx3-2, Nme7, Nnat, Noa1, Nolc1, Nop58, Nos1,
Notch1, Npc2, Nphp1, Npm1, Nprl2, Nptx2, Nr3c1, Nrarp, Nrtn, Nsf, Nsfl1c, Nsl1, Nt5m, Ntn1, Nuak2, Nucb1, Nucks1, Nucleolin, Nudcd2, Nudcd3, Nudt21, Numa1, Nup188, Nup35, Nup50,
Nusap1, Oas2, Ocel1, Odad3, Odf2, Ogfod1, Oip5, Nrp, Or9r3, Or9r7, Orc2, Oscar, Ost4, OTTMUSG00000010673, Ovgp1, Oxa1l, Oxnad1, Oxt, P4hb, Pacc1, Pafah1b2, Pagr1a, Pak4, Pank4, Paqr9,
Pard3, Parp11, Parp9, Patz1, Pax6, Pbx1, Pbx3, Pcbp1, Pcbp4, Pccb, Pcdh17, Pcdha4, Pcdha5, Pcdhb12, Pcdhb13, Pcdhb14, Pcdhb17, Pcdhb18, Pcdhb2, Pcdhb3, Pcdhb4, Pcdhga12, Pcdhga3, Pcdhga5, Pcdhga8,
Pcdhga9, Pcdhgb1, Pcdhgb5, Pcdhgb6, Pced1a, Pcolce, Pdcd2l, Pdhx, Pebp1, Pef1, Pelo, Per2, Perp, Pex12, Pex19, Pfdn1, Pfdn2, Pfkfb2, Pgam1, Pggt1b, Phb2, Phf12, Phf5a, Phf8, Phkb,
Phpt1, Phykpl, Pidd1, Pigl, Pigt, Pigu, Pigv, Pitx3, Pkia, Pkm, Pla2g15, Pla2g6, Plk4, Plod1, Plpp7, Plrg1, Pmf1, Pms2, Pnn, Pnpla2, Pnrc2, Poglut2, Pola1, Pold3, Rpa2,
Polr1h, Polr1has, Polr2b, Pomk, Pot1a, Pou5f1, Ppih, Ppil2, Ppm1g, Ppm1j, Ppp1r10, Ppp1r11, Ppp1r15b, Ppp2r1a, Ppp2r1b, Ppp4r3a, Prcc, Prdm1, Prelid1, Prkab1, Prkcsh, Prkdc, Prorsd1, Prr11, Prr14,
Prrg4, Psenen, Psma3, Psma6, Psmc5, Psmd1, Psmd8, Psmg1, Psmg3, Psph, Psrc1, Ptbp1, Ptcd2, Ptch1, Pter, Ptges2, Ptgfrn, Ptma, Ptpa, Ptpn18, Ptprs, Puf60, Pum2, PUNC, Pus3,
Pwwp2b, Pym1, Pyroxd2, Qars1, Qki, Qtrt1, R3hdm1, Rab24, Rab25, Rab34, Rab5a, Rab6a, Rabepk, Rabl6, Rad23a, Rad51b, Rad9b, Raf1, Ramp2, Ranbp3, Ranbp6, Rap2b, Rassf5, Rassf7, Raver1,
Rbak, Rbbp5, Rbbp9, Rbks, Rbm12b1, Rbm12b2, Rbm14, Rbm3, Rbm39, Rbm4, Rbm7, Rbmx, Rbmxl1, Rbsn, Rest, Rfng, Rfwd3, Rgs14, Rhbdd3, Rheb, Rhof, Rhov, Rimbp3, Rita1, Rlim,
Rmnd5b, Rnf121, Rnf135, Rnf168, Rnf215, Rnf32, Rnf4, Rnf5, Rnmt, Rnpc3, Robo4, Rpap1, Rpf2, Rpgr, Rpl12, Rpl13a, Rpl15, Rpl23a, Rpl24, Rpl28, Rpl3, Rpl34, Rpl35a, Rpl36, Rpl39,
Rpl4, Rpl5, Rpl7a, Rplp2, Rps11, Rps14, Rps17, Rps18, Rps23, Rps27a, Rps6ka3, Rps9, Rptor, Rrm1, Rrs1, Rsph1, Rsph9, Rsu1, Rtca, Rtn1, Rtp4, Runx1, S100a13, Saa3, Sacm1l,
Sar1b, Sart3, Satb1, Scap, Scd2, Scgb3a1, Scml2, Scnm1, Scrt1, Scube1, Scyl3, Sdf2, Sdf4, Sdhb, Sec23b, Sec23ip, Sec24a, Sec24c, Selenoh, Selenos, Sephs2, Sesn2, Setd6, Sf3b3, Sfmbt2,
Sfpq, Sftpd, Sfxn1, Sfxn3, Sgo2a, Sgpl1, Sh3bp1, Sh3tc1, Shisa2, Sil1, Ska2, Skor1, Slc10a7, Slc11a2, Slc18a3, Slc19a2, Slc20a1, Slc25a20, Slc25a36, Slc30a10, Slc30a3, Slc35b1, Slc35e2, Slc35f4, Slc37a2,
Slc38a4, Slc39a11, Slc44a1, Slc5a11, Slc5a6, Slc61a1, Slc6a15, Slfnl1, Slirp, Slmap, Slx4ip, Slx9, Sly, Smad7, Smarcd2, Smc4, Smim11, Smim30, Smoc1, Snai3, Snapc3, Snapc5, Sncg, Snhg11, Snhg16,
Snrnp200, Snrpd1, Sntb2, Snx17, Acat2, Socs3, Son, Sox17, Sox30, Sp1, Sp3, Sp9, Spag16, Spag8, Spata24, Spata31d1a, Spats1, Spc24, Spdye4b, Spink10, Spink4, Spred1, Spry2, Spsb1, Sptbn2,
Srrm2, Srsf1, Srsf7, Ssc5d, Ssr2, St8sia3, Stag1, Stk16, Styxl2, Sugp2, Sugt1, Sumo2, Sun2, Supt20, Supt5, Supt6, Surf1, Surf2, Surf6, Susd2, Svs5, Syce1l, Synj2bp, Synpo2l, Taf12,
Taf7l2, Tafa3, Tars1, Tars2, Tbc1d17, Tbl1xr1, Tbrg1, Tbrg4, Tbxas1, Tcam1, Tceal1, Tceal8, Tceanc, Tcf19, Tcf4, Tcf7, Tcirg1, Tcof1, Tcp11, Tdrd6, Teddm3, Tepsin, Terf2ip, Tfap2a, Tfap2c,
Tfap4, Tgds, Tgfbrap1, Tgif1, Th, Thap12, Ticrr, Timm21, Timm22, Tk1, Tle3, Tlnrd1, Tmco1, Tmem109, Tmem126b, Tmem131, Tmem138, Tmem17, Tmem208, Tmem214, Tmem223, Tmem242, Tmem253, Tmem62, Tmem67,
Tmem69, Tmem80, Tmem9, Tmprss7, Tmx2, Tnfaip8, Tnfaip8l2, Tnfsf4, Tollip, Tomm40l, Tomm6, Top2a, Topors, Tpgs1, Tpgs2, Tprg1l, Trappc12, Trappc2b, Trappc6b, Trim35, Trim39, Trim8, Trip12, Trir, Trit1,
Trmo, Trmt61a, Trpv2, Trub1, Tsnax, Tspyl1, Tspyl4, Tsr2, Tssk3, Tssk6, Ttc27, Ttc5, Ttll12, Ttll6, Tub, Tuba1b, Tubal3, Tubb2a, Tubb3, Tubb4b, Tubb5, Tulp2, Tvp23b, Twnk, Txndc15,
Tyw2, Tyw5, U2af1, U2af1l4, U2surp, Ubald2, Ubap2l, Ubb, Ube2b, Ube2l3, Ube2q1, Ubl7, Ubn1, Ubqln4, Ubr1, Ubr7, Ubtd1, Ubtf, Ucp2, Ufc1, Ufd1, Uimc1, Unc13a, Uqcrb, Uqcrh,
Use1, Usf1, Usp11, Usp21, Usp29, Usp38, Vbp1, Vma22, Vps16, Vps25, Vps29, Vps35l, Vps50, Vps52, Wars2, Wasf3, Washc3, Wbp11, Wbp1l, Wdr35, Wnt11, Wsb1, Wwc2, X83328, Xbp1,
XMR, Xpa, Xpo1, Xrcc5, Ybx1, Ydjc, Ykt6, Yme1l1, Yod1, Ywhae, Zar1, Zbed4, Zbtb11os1, Zbtb14, Zbtb35, Zbtb37, Zbtb38, Zbtb40, Zbtb44, Zbtb6, Zc3hav1, Zcchc18, Zcchc3, Zcchc7, Zcwpw1,
Zdhhc16, Zdhhc7, Zfa-ps, Zfp101, Zfp110, Zfp113, Zfp143, Zfp146, Zfp189, Zfp207, Zfp263, Zfp277, Zfp280b, Zfp346, Zfp369, Zfp422-ps, Zfp423, Zfp445, Zfp451, Zfp472, Zfp52, Zfp532, Zfp574, Zfp62, Zfp639,
Zfp64, Zfp68, Zfp689, Zfp704, Zfp740, Zfp747l1, Zfp764, Zfp764l1, Zfp799, Zfp830, Zfp866, Zfp871, Zfp872, Zfp91, Zfx, Zfyve26, Zkscan14, Zkscan5, Zmat2, Zmynd10, Zmynd8, Znhit3, Zp3r, Zpr1, Zswim1,
Zwilch, Zwint

Gene set: CHiP ZFP42-18358816
Study: PMID:18358816
